Gene list: Response to Tumor Necrosis Factor (GO:0034612)
Species: Homo sapiens
Database: Enrichr library GO Biological Process 2026
Set type: genes annotated to a Gene Ontology biological process
Resource: http://www.geneontology.org/

Genes (80):
- TRIM32 (tripartite motif containing 32)
- CRHBP (corticotropin releasing hormone binding protein)
- SMPD1 (sphingomyelin phosphodiesterase 1)
- GBA1 (glucosylceramidase beta 1)
- CCL3 (C-C motif chemokine ligand 3)
- BAG4 (BAG cochaperone 4)
- SMPD4 (sphingomyelin phosphodiesterase 4)
- NUB1 (negative regulator of ubiquitin like proteins 1)
- GSDME (gasdermin E)
- SFRP1 (secreted frizzled related protein 1)
- DCSTAMP (dendrocyte expressed seven transmembrane protein)
- CD58 (CD58 molecule)
- NR1D1 (nuclear receptor subfamily 1 group D member 1)
- CHUK (component of inhibitor of nuclear factor kappa B kinase complex)
- HMHB1 (histocompatibility minor HB-1)
- UBD (ubiquitin like modifier D)
- ASAH1 (N-acylsphingosine amidohydrolase 1)
- CCL2 (C-C motif chemokine ligand 2)
- TNFRSF21 (TNF receptor superfamily member 21)
- TRADD (TNFRSF1A associated via death domain)
- IGBP1 (immunoglobulin binding protein 1)
- IKBKB (inhibitor of nuclear factor kappa B kinase subunit beta)
- ADIPOQ (adiponectin, C1Q and collagen domain containing)
- CCL5 (C-C motif chemokine ligand 5)
- ZFP36 (ZFP36 zinc finger CCCH-type)
- MAP2K7 (mitogen-activated protein kinase kinase 7)
- CASP3 (caspase 3)
- ADAMTS7 (ADAM metallopeptidase with thrombospondin type 1 motif 7)
- HYAL1 (hyaluronidase 1)
- GATA3 (GATA binding protein 3)
- ZNF268 (zinc finger protein 268)
- RIPK1 (receptor interacting serine/threonine kinase 1)
- ADAM9 (ADAM metallopeptidase domain 9)
- YBX3 (Y-box binding protein 3)
- AFF3 (ALF transcription elongation factor 3)
- RELA (RELA proto-oncogene, NF-kB subunit)
- BRCA1 (BRCA1 DNA repair associated)
- GBP3 (guanylate binding protein 3)
- CHI3L1 (chitinase 3 like 1)
- NPNT (nephronectin)
- ZFP36L1 (ZFP36 like 1 zinc finger CCCH-type)
- NKX3-1 (NK3 homeobox 1)
- GBP1 (guanylate binding protein 1)
- ZC3H12A (zinc finger CCCH-type containing 12A)
- HYAL2 (hyaluronidase 2)
- SLC22A5 (solute carrier family 22 member 5)
- HAS2 (hyaluronan synthase 2)
- ADAMTS12 (ADAM metallopeptidase with thrombospondin type 1 motif 12)
- ANKRD1 (ankyrin repeat domain 1)
- GPER1 (G protein-coupled estrogen receptor 1)
- ZFAND6 (zinc finger AN1-type containing 6)
- CACTIN (cactin, spliceosome C complex subunit)
- NFE2L2 (NFE2 like bZIP transcription factor 2)
- HYAL3 (hyaluronidase 3)
- CASP8 (caspase 8)
- TANK (TRAF family member associated NFKB activator)
- YTHDC2 (YTH N6-methyladenosine RNA binding protein C2)
- ACOD1 (aconitate decarboxylase 1)
- CXCL16 (C-X-C motif chemokine ligand 16)
- SIRT1 (sirtuin 1)
- DAB2IP (DAB2 interacting protein)
- CIB1 (calcium and integrin binding 1)
- JAK2 (Janus kinase 2)
- OCSTAMP (osteoclast stimulatory transmembrane protein)
- PID1 (phosphotyrosine interaction domain containing 1)
- SPHK1 (sphingosine kinase 1)
- GCH1 (GTP cyclohydrolase 1)
- ADAM10 (ADAM metallopeptidase domain 10)
- CRIPTO (cripto, EGF-CFC family member)
- GBP2 (guanylate binding protein 2)
- INPP5K (inositol polyphosphate-5-phosphatase K)
- ZFP36L2 (ZFP36 like 2 zinc finger CCCH-type)
- ERBIN (erbb2 interacting protein)
- PYCARD (PYD and CARD domain containing)
- SELE (selectin E)
- TNFRSF11A (TNF receptor superfamily member 11a)
- FCAR (Fc alpha receptor)
- CXCL8 (C-X-C motif chemokine ligand 8)
- ARHGEF2 (Rho/Rac guanine nucleotide exchange factor 2)
- MAP4K3 (mitogen-activated protein kinase kinase kinase kinase 3)
